# methyl antcinate A

Organism: Homo sapiens
Source: Harmonizome dataset CTD Gene-Chemical Interactions
Set type: chemical
Association: gene-chemical associations by manual literature curation
Measurement: association by literature curation

An ergostanoid that has formula C30H44O4. (Chemical Entities of Biological Interest Ontology, CHEBI_70317)

Genes (10):
CASP3, BAX, BCL2, BCL2L1, CASP9, CFL1, CYCS, BAK1, BBC3, CASP2

Link: http://ctdbase.org/detail.go?type=chem&acc=C553655
